# Inflammatory dermatosis

Organism: Homo sapiens
Source: DisGeNET, all sources
Class: Disease or Syndrome

Score 0.1 to 0.3 (13):
- FLG (filaggrin)
- TGFB1 (transforming growth factor beta 1)
- BCL11B (BCL11 transcription factor B)
- ACADVL (acyl-CoA dehydrogenase very long chain)
- ADA (adenosine deaminase)
- IL1A (interleukin 1 alpha)
- IL1B (interleukin 1 beta)
- IL17A (interleukin 17A)
- TNF (tumor necrosis factor)
- LPIN2 (lipin 2)
- IL22 (interleukin 22)
- IL23A (interleukin 23 subunit alpha)
- CCDST (cervical cancer associated DHX9 suppressive transcript)

Score below 0.1, mostly text-mined (369):
IL4, IL6, IL33, TSLP, IL31, AHR, IFNG, MPO, SOD3, IL17C, CAMP, EGFR, IL13, MMP9, CCL2, STAT3, NLRP3, MIR146A, MAPK14, IL5, CXCL8, IL18, MYD88, NFE2L2, PTGS2,
S100A7, TLR3, TLR4, CCL27, IL24, MYDGF, IL25, CARD14, IL38, MIR31, CAT, CCR3, COL17A1, CRK, CTNND1, CX3CR1, DEFB4A, EDN1, EGF, F2RL1, FAT1, FGF7, FN1, MTOR, GABPA,
CCR10, CXCR3, GPER1, GRB2, HMOX1, ICAM1, IL1R1, IL1RN, IL7R, CXCR2, IL10, IL15, IRF2, ITGAX, ITGB2, LGALS3, MMP2, MT-CO2, PPARG, MAPK1, KLK6, PTPN6, RELA, S100A8, CCL17,
CCL20, CCL22, STAT1, STAT5A, STAT5B, STAT6, SYT1, TRBV20OR9-2, TNFRSF1A, TRPV1, AIMP2, IL36R, TRPA1, GRAP2, CCL26, AHSA1, RNF19A, POLDIP2, IL36RN, IL37, RABGEF1, CD274, TLR7, TNFRSF12A, ZDHHC13,
PBK, GORASP1, WNK1, IL22RA2, DEFB4B, TMX2-CTNND1, MTCO2P12, ACHE, AP2A1, ALB, ALOX5, ALOX15, ANXA1, ANXA6, BIRC2, BIRC3, APOE, APRT, ARG1, DST, BSG, TSPO, CASP1, CD1A, CD1B,
CD19, MS4A1, CD27, TNFRSF8, CD40, CD40LG, CD44, CD74, CETN1, CHI3L1, CHRM3, CCR6, ACKR2, LTB4R, COX8A, CPOX, CSF2, CSF3, CTLA4, CTNNB1, CYP2D6, DECR1, DEFB1, DLX3, TSC22D3,
DUSP1, S1PR1, EPAS1, EREG, ESR2, ETS1, FDFT1, FGFR1, FGFR3, FGFR2, FLNA, FLT3, FLT4, FOS, FOSB, FUT7, GATA3, GCH1, GH1, GLUL, FFAR2, GRN, NR3C1, CXCL1, GZMB,
HSPA1A, HSPA1B, HTR2A, IFNA1, IFNA13, IFNAR2, IFNB1, CCN1, IKBKB, IL2, IL2RA, IL9, IL15RA, IL16, CXCL10, IRAK1, ISG20, ITGAE, ITGAM, JAK2, JUN, JUNB, JUND, KRT10, LAMA3,
LDLR, LEP, LGALS9, SMAD7, MBL2, MFAP1, MIF, CXCL9, MAP3K11, NR3C2, MME, CD200, MRC1, NOS2, NOTCH1, OSM, PAEP, REG3A, PECAM1, PIK3CA, PIK3CB, PIK3CD, PIK3CG, PLA2G1B, PLAT,
PLG, POMC, PPARA, PPARD, PREP, MAPK3, PTGDS, RAC2, PLAAT4, REN, S100A9, CCL3, CCL5, CCL11, CXCL11, CX3CL1, SDC1, SLC6A4, SOD2, SPP2, TRIM21, STAT4, STIM1, STK10, SYK,
TAC1, ADAM17, TEK, TFAP2A, TGM2, TGM3, THBD, THBS1, TIMP2, TLR2, TNFAIP3, TP53, TRAF2, TRAF5, TNFRSF4, TXN, TYK2, TYR, TYRP1, VCAM1, VDR, VEGFC, VTN, XBP1, LST1,
SLC7A5, TAM, NR0B2, IKBKG, AKR1C3, MBTPS1, RIPK1, TNFSF14, TNFSF12, GALR2, CFLAR, HDAC3, NR1I2, EIF2B5, SOCS3, PSTPIP1, IL32, VAMP3, ADIPOQ, COX5A, TBPL1, PCLAF, TNFSF15, GDF11, POSTN,
TRAF3IP2, HPSE, CD160, KLK8, NLRP1, CASP14, RIGI, IL17RA, KLK5, LRIG1, PTPN22, NPTN, LAT, C5AR2, ADAMDEC1, HPGDS, IL19, ERVW-1, CD207, DUOX2, IL21R, FOXP3, SDF4, RTRAF, IL17D,
KRT20, IL17RD, SLC52A1, RNF31, MEG3, VAC14, IL26, TTC7A, S100A14, MAVS, STIM2, IL21, PIEZO2, CRLF2, IFIH1, ROBO3, ELOVL6, ZC3H12A, SHARPIN, TMEM79, ORAI1, UBASH3B, IL17F, AP1S3, CD109,
CD300LF, IL23R, CLEC4C, MPZL3, OPN5, IL27, CXCL17, VSTM1, S100A7A, HCAR2, ARSH, MIR145, MIR155, MIR21, MIR26B, TNFSF12-TNFSF13, MIR485, SCART1, CCR2

UMLS: C3875321
